Cell type: Revival stem cell, Intestinal crypt
Species: Mus musculus
Database: CellMarker 2.0
Papers: Deterministic scRNA-seq captures variation in  intestinal crypt and organoid composition. Nature methods 2022 (PMID 35165449)
Tissue: Intestinal crypt
Condition: normal

Marker genes (2):
- Anxa1 (annexin A1): experiment (PMID 35165449)
- Clu (clusterin): experiment (PMID 35165449)
